Vascular endothelial growth factor (VEGF)
Therapeutic Target Database, successful target

Synonyms: Vascular endothelial cell growth factor
Class: Growth factor

Drugs by highest clinical status
Approved: Brolucizumab
Phase 3: PF-06439535; TRS003; M710; SB15; FKB238; KSI-301; MYL-1402O; Squalamine (modulator)
Phase 2: ALG-1001 (modulator); TG100801 (inhibitor); AVA-101 (modulator); Dilpacimab
Phase 1: NM-3 (inhibitor); PAN-90806 (inhibitor); BI-836880 (inhibitor); ABT-165 (inhibitor); Zifibancimig; BI 836880; NOV1501
Investigative: BIBF100 (inhibitor)
